Organism: Homo sapiens
Source: Harmonizome dataset DisGeNET Gene-Disease Associations
Set type: disease
Association: gene-disease associations curated from genetic association studies
Measurement: genetic association by data aggregation from genome-wide association and other genetic association studies

Genes (10):
SOX9, IDH2, IDH1, RUNX2, KIT, MTOR, SMARCB1, TCF7, TP53, FGFR3

Gene list: Primary Chondrosarcoma Of Bone
Link: https://www.disgenet.org/browser/0/1/0/C1335473
